# congenital contractural arachnodactyly

Organism: Homo sapiens
Source: DISEASES (Jensen lab), knowledge channel; confidence from 1 to 5

A distal arthrogryposis characterized by contractures, arachnodactyly, scoliosis, and crumpled ears that has material basis in heterozygous mutation in the FBN2 gene on chromosome 5q23.3.

Genes annotated directly (1):
- FBN2 (fibrillin 2): confidence 5, MedlinePlus

Identifier: DOID:0111595
Synonyms: Beals-Hecht syndrome; Beals syndrome; CCA; contractural arachnodactyly, Beals type; DA9; distal arthrogryposis type 9
Parent terms: is a distal arthrogryposis; is a autosomal dominant disease; is a physical disorder; is a Arachnodactyly; is a Contracture
